Organism: Rattus norvegicus
Source: Gene Ontology annotations
Aspect: biological process
Evidence codes: IEA electronic annotation; ISO sequence orthology

Genes annotated directly (5):
- Rap2a (RAP2A, member of RAS oncogene family): involved in, ISO
- Rapgef2 (Rap guanine nucleotide exchange factor 2): involved in, ISO
- Rapgef6 (Rap guanine nucleotide exchange factor 6): involved in, IEA; ISO
- Stk26 (serine/threonine kinase 26): involved in, ISO
- Tnik (TRAF2 and NCK interacting kinase): involved in, IEA; ISO

GO term: positive regulation of microvillus assembly
Any process that activates or increases the frequency, rate or extent of microvillus assembly.
Identifier: GO:1903698
Synonyms: up regulation of microvillus assembly; up-regulation of microvillus assembly; upregulation of microvillus assembly
Parent terms: is a regulation of microvillus assembly; is a positive regulation of plasma membrane bounded cell projection assembly
Regulates: positively regulates microvillus assembly
